SLC26A4-AS1 (Homo sapiens): relations recorded in curated interaction databases

SLC26A4-AS1 interacts with ANXA2 (BioGRID) [PMID 32939012]; CSTA (BioGRID) [PMID 32939012]; DDX5 (BioGRID) [PMID 32939012]; EEF1D (BioGRID) [PMID 32939012]; EZR (BioGRID) [PMID 32939012]; GLS2 (BioGRID) [PMID 32939012]; GOLGA6L2 (BioGRID) [PMID 32939012]; HP1BP3 (BioGRID) [PMID 32939012]; HSPB1 (BioGRID) [PMID 32939012]; LMNA (BioGRID) [PMID 32939012]; LORICRIN (BioGRID) [PMID 32939012]; MRC2 (BioGRID) [PMID 32939012]; RPL22 (BioGRID) [PMID 32939012]; RPS25 (BioGRID) [PMID 32939012]; SERPINB3 (BioGRID) [PMID 32939012]; TCP1 (BioGRID) [PMID 32939012]; TRIM25 (BioGRID) [PMID 32939012]; YBX3 (BioGRID) [PMID 32939012]; ZNF326 (BioGRID) [PMID 32939012].